Organism: Homo sapiens
Source: Enrichr library Elsevier Pathway Collection
Set type: genes taking part in a curated pathway
Resource: http://www.transgene.ru/disease-pathways/

Genes (24):
- MAPT (microtubule associated protein tau)
- RAB11A (RAB11A, member RAS oncogene family)
- RAB3A (RAB3A, member RAS oncogene family)
- RAF1 (Raf-1 proto-oncogene, serine/threonine kinase)
- UNC13B (unc-13 homolog B)
- STX2 (syntaxin 2)
- NSF (N-ethylmaleimide sensitive factor, vesicle fusing ATPase)
- STXBP5 (syntaxin binding protein 5)
- STXBP1 (syntaxin binding protein 1)
- RIMS1 (regulating synaptic membrane exocytosis 1)
- MAPK3 (mitogen-activated protein kinase 3)
- MAP3K1 (mitogen-activated protein kinase kinase kinase 1)
- VPS4A (vacuolar protein sorting 4 homolog A)
- STX1A (syntaxin 1A)
- MAP2K1 (mitogen-activated protein kinase kinase 1)
- SNAP25 (synaptosome associated protein 25)
- SYN1 (synapsin I)
- RAB7A (RAB7A, member RAS oncogene family)
- CHMP2B (charged multivesicular body protein 2B)
- RAB10 (RAB10, member RAS oncogene family)
- SNPH (syntaphilin)
- NF1 (neurofibromin 1)
- VCP (valosin containing protein)
- SYT1 (synaptotagmin 1)

Gene list: Synaptic Exocytosis in Dementia
